Organism: Caenorhabditis elegans
Source: WormEnrichr library GO Biological Process GeneRIF Predicted zscore
Set type: genes predicted for the term from their co-expression with genes already linked to it

Genes (200):
tlk-1, F33H2.3, F54D5.5, cdc-5L, pbrm-1, asd-1, phf-10, rif-1.1, F46H5.4, mig-14, top-2, hrpr-1, pap-1, aly-1, F28H6.4, trr-1, lsd-1, top-1, sms-2, gfi-3, let-765, snrp-200, epg-6, W05H9.2, Y79H2A.3,
dpy-22, F52D10.2, hcp-6, cdl-1, cec-8, cup-14, pola-1, rsp-2, ctr-9, swsn-4, swsn-6, adr-1, kle-2, ztf-29, rbr-2, hel-1, F16B12.6, rtfo-1, ubc-3, EEED8.15, lin-13, F31A3.5, C35E7.5, Y42H9AR.4, coh-1,
pcmd-1, pkn-1, xpo-1, zen-4, bltp-2, gei-4, let-526, taf-3, edc-4, atg-2, swsn-1, mcd-1, bet-2, panl-3, ham-3, mcm-7, bath-9, hinf-1, inx-3, cec-5, rad-54.L2, hmg-1.2, sftb-1, F44F1.6, ZK154.5,
tam-1, mrg-1, jhdm-1, nono-1, atm-1, sex-1, teg-4, attf-2, pig-1, T05H10.4, efl-1, die-1, unc-37, cyk-4, fbxc-51, lin-66, set-25, egl-27, chd-3, pqe-1, cbp-1, epg-7, pkhm-2, mig-38, ain-2,
dpy-26, epc-1, C02B10.4, swsn-7, ztf-11, unc-84, rsp-6, spat-3, spr-4, set-1, dpy-27, baz-2, his-72, ten-1, cyb-1, spt-5, ebax-1, cnt-2, sli-1, C01G6.3, M02D8.3, ZK1053.4, unc-40, E02D9.1, snfc-5,
K12H6.6, lin-53, pix-1, ccr-4, atg-16.1, npp-8, tba-1, hrpf-2, ani-1, chd-7, smk-1, chdp-1, alg-2, epg-2, lin-35, cdc-25.2, sdc-1, pqn-80, let-418, ergo-1, hrpa-1, dpy-21, C52B9.8, prp-8, ced-9,
ama-1, C39B5.2, rig-4, smc-3, sys-1, pqn-65, ubr-5, mes-3, tres-1, hda-3, set-16, F53H1.4, lsy-12, ari-1.2, cht-1, F48F7.6, ash-2, sur-2, aly-3, sax-3, hlh-2, lin-15B, nrde-3, citk-1, src-1,
swan-1, F12F6.1, cdh-4, wnk-1, lin-38, sop-3, mtm-3, nrd-1, C06E1.1, cdt-1, emb-5, lin-65, C07D10.5, jmjd-2, ssl-1, lex-1, phf-15, spr-3, pcn-1, ccep-97, set-2, capg-1, sop-2, dpff-1, inx-2

Set: dosage compensation (GO:0007549)
